# decreased protein localization to heterochromatin at mat2P silent mating-type cassette

Organism: Schizosaccharomyces pombe
Source: PomBase single-locus phenotype annotations

A cell phenotype observed in the vegetative growth phase of the life cycle in which the localization of a protein to heterochromatin at the mat2P silent mating-type cassette is decreased.

Genes whose perturbation gives this phenotype (2):
- cbp1 (ARS-binding protein Cbp1): cbp1delta (deletion, cell growth assay) PMID:18354497
- clr3 (class 2 histone deacetylase Clr3): clr3delta (deletion, Chromatin immunoprecipitation experiment) PMID:41786738; clr3-735 (amino_acid_mutation, Not assayed or wild type, Chromatin immunoprecipitation experiment) PMID:39096900

Identifier: FYPO:0005154
Synonyms: decreased protein localisation to heterochromatin at mat2P silent mating-type cassette; decreased protein localization to heterochromatin at mat2P mating-type region heterochromatin; decreased protein localization to heterochromatin at mat2P silent mating-type cassette during vegetative growth; decreased protein localization to heterochromatin at mat2P silent mating-type region; decreased protein localization to mat2P silent mating type cassette heterochromatin; decreased protein localization to mat2P silent mating-type cassette heterochromatin during vegetative growth
Parent terms: is a decreased protein localization to heterochromatin at silent mating-type cassette
